GOBP_POSITIVE_REGULATION_OF_TRANSLATION_IN_RESPONSE_TO_STRESS
Mus musculus, MSigDB 2026.2.Mm, GO biological process

positive regulation of translation in response to stress

Exact source: GO:0032056

Members (8):
Ddx3x, Dnajc3, Eif2ak4, Eif4g1, Gm58354, Nck1, Nck2, Prkch
